# ZNF428 (zinc finger protein 428)

Organism: Homo sapiens
Source: ChEA3 tissue library, circulatory
Content: genes co-expressed with the factor in samples of this tissue

Co-expressed genes (300):
PTOV1, CCDC106, NME3, ZNF580, SSBP4, MPND, CCDC85B, MVB12A, SHARPIN, ZNF775, FAM89B, SAMD10, WBP1, ZNF524, ZNF76, RNF208, NAT14, DNAJC4, MYL6B, PPP1R35, SNRNP70, FIZ1, TCEA2, TMEM259, ZFTRAF1,
ABHD17A, MCRIP1, ZNF358, CCDC61, CHMP6, SAMD1, USP21, BBC3, SGSM3, RNPEPL1, ZNF575, XRCC1, ARL2, GAS2L1, MAP1LC3A, JMJD8, AKAP8L, VPS28, C20orf96, GPS1, EFNA4, FASTK, ZNF768, CDH24, AC002398.9,
TAFAZZIN, UBALD1, SCRN2, CSNK1G2, SPATC1L, PPOX, NAA80, RPL29, DXO, FAAP100, PTMS, MEN1, DDAH2, NDUFS8, PPT2, PRR14, ARMC7, HSD17B14, ZBTB45, ROM1, MLST8, EFNA3, SF3A2, FO538757.1, CPSF1,
KXD1, HSF1, STARD3, RUSC1, MAPK12, TRABD, COPE, MYPOP, ZFYVE19, TMEM205, CUEDC2, ZNF513, MOSPD3, AK1, SH3GLB2, TRMT2A, ATG4B, NTHL1, CTXN1, ANAPC2, HDAC10, TEPSIN, RAB11B, ZNF579, ZNF219,
DGKZ, NPDC1, MAP2K2, SLC25A35, TMEM94, ZNHIT2, SH2B1, GORASP1, SIX5, CDK5RAP3, METTL26, NR2F6, UNC119, RING1, URM1, TIMM13, ALKBH7, RGS19, CLPP, PRKAR1B, CPTP, BAD, SYCE1L, NUDT14, RP11-274B21.3,
HCN3, ZNF771, VPS9D1, GFER, KAT2A, WDR24, TPGS1, ARRDC1, INO80E, EPN1, ERF, NOP53, RFNG, SELENOO, ADAT3, PIGQ, MIF4GD, PYCR2, SAXO4, EVA1B, ZNF784, RXRB, TMUB1, WASH3P, RITA1,
BTBD2, CRIP2, CTA-963H5.5, FAM171A2, HSPB1, SHKBP1, JMJD7, TAF6L, ISOC2, MZT2B, SLC25A6, ZNF692, RBM42, TBC1D17, BAX, GNB3, ETV2, PGLS, ZDHHC8, GADD45GIP1, ATP5F1D, COASY, OGFOD2, ABHD8, GLI4,
HDAC7, SLC33A2, ZNF446, ANTKMT, ENKD1, PEX14, SPHK2, NME4, PCGF2, SYNGR2, RNF5, RPL18A, SH3GL1, GPR137, MSRB1, RABL6, SPINDOC, MED16, ZNF865, ZMIZ2, PIDD1, DUS1L, ELMO3, TMEM161A, CACNB3,
KIAA2013, IKBKG, NPEPL1, SGSH, MATCAP1, PNKP, ZNF581, NAA10, SLC25A11, MTG1, FAM50A, DECR2, GGA3, KCTD17, SNORC, FZR1, PAK4, MINK1, CLCN7, ATP6AP1, EML3, BORCS8-MEF2B, PLCD3, DDRGK1, FBXL19,
NUBP2, TAB1, RAC3, SH3GL1P3, TAF1C, RPL18, CTB-50L17.10, SCX, MED25, RP13-104F24.3, DAPK3, RAB11FIP3, SIGIRR, ENTREP3, SLC75A1, BCAT2, MAP2K7, DNAJC30, B3GALT6, WDR6, TUBG2, SPPL2B, TMEM79, H1-10, RHPN1,
IL17RC, CDC42EP5, PRR7, ZNF837, FDXR, RP11-793H13.10, RAB1B, DPP7, TMEM86B, GNB2, TGFB1, MAPK11, DYRK1B, ESS2, UBTD1, LIMD2, CTC-435M10.3, SIRT3, SLC45A1, SDR39U1, TRIM47, INO80B, TPRN, SPATA20, NMRAL1,
INTS11, BORCS6, LRFN3, RP4-583P15.15, CERS1, ZNF444, TMEM240, MBOAT7, C6orf136, UCN, SSNA1, RPL28, TMEM150A, USF2, LRRC75B, SGSM2, MFAP2, ZDHHC1, PGAP6, CCDC124, STX10, FAM167B, ZNF653, WASH2P, MGAT4B
